Organism: Rattus norvegicus
Source: miEAA, GO Annotations indirect mature

microRNAs (9):
rno-miR-26a-5p rno-miR-132-3p rno-miR-21-5p rno-miR-351-5p rno-miR-21-3p rno-miR-26b-5p rno-miR-212-3p rno-miR-144-3p rno-miR-216a-5p

microRNA set: negative regulation of defense response to bacterium (GO:1900425)
